PRDM10 (PR/SET domain 10)
Homo sapiens, ChEA3 tissue library, adipose

Content: genes co-expressed with the factor in samples of this tissue

Co-expressed genes (300):
LIN54, CCNT1, TAF2, WDR44, FBXO34, AQR, ANKIB1, ZBTB11, KIAA0753, AVL9, CDC27, FNDC3A, XPO4, SMARCAD1, AP1G1, PDS5A, PRKD3, PWWP2A, ZBTB24, TOPBP1, ADNP2, NOC3L, ITCH, ZFP91, KRR1,
SOCS6, ZBTB39, LARP1B, GALNT4, PRPF40A, CEP135, ZMYM1, ELP1, RBL1, TPP2, RBM12, SLC26A2, SOCS4, SDAD1, CAND1, DIP2B, USP45, PHF20L1, TRMT5, ZBTB41, INTS2, ZZZ3, MIB1, SMAD5, ZFR,
PTAR1, CHM, APPL1, EXOC8, DHX8, FKTN, TNPO3, ZGRF1, UBE3A, G3BP1, RELCH, DPY19L3, APPBP2, BCLAF1, CEP290, TOGARAM1, GSTCD, SEC23IP, TMEM161B, DCAF17, GTF3C4, GMPS, WASHC4, FBXO45, RAB3GAP2,
RGS17, BTAF1, PDP1, HAUS6, GXYLT1, RIMOC1, TEX10, KIDINS220, ROBO1, NCOA3, UBE4A, HYCC1, UTP20, UBA6, LRRC58, PPP4R1, TRIP12, STAM2, PLEKHA8, PAQR3, ATG2B, XIAP, CDK17, TP53BP1, RAPGEF6,
ZNF280C, DNAJC13, ARHGAP12, NAA25, AFF4, RAD18, SRFBP1, FEM1C, HEATR1, MTMR4, ZNF354C, SRPK2, MINDY2, LTN1, MTREX, ZNF614, ICE1, EDEM3, PPP6R3, NAA30, ZNF841, CLTC, UTP23, LRP6, NUP58,
SLFN12, SENP1, EDRF1, LSM11, AHCTF1, RNMT, CAMSAP2, PPIL4, ZNF800, DHX9, TMEM33, ANAPC1, ZBTB21, BBX, SLC35B4, CHIC1, POLR3A, YES1, ADAM17, BBS7, RRP15, ATAD5, AREL1, ASB7, PRDM4,
PDCD6IP, PIBF1, ATP6V1C1, G2E3, ANKRD13C, CDC40, XPR1, CUL5, ZNF148, ZBTB38, ACAP2, SLK, CLPX, PTPDC1, MSH6, USP38, AP4E1, RASSF8, TRAF6, TASOR2, DIS3, SPTY2D1, CHUK, XRCC5, METTL16,
TBCCD1, MPHOSPH9, GUF1, CHML, FBXO38, MAP4K5, RBAK, ZNF623, TBCEL, MTAP, SMC2, RLIM, SLC30A6, POGK, N4BP2, ZNF41, AKAP10, ZBTB6, KLHL28, ATP13A3, LEMD3, NEK1, ZMYM4, DOCK10, MAPK8,
VIRMA, NUP160, IBTK, TENT4B, CEP78, NPAT, GEN1, ZKSCAN5, TTC17, CUL4A, MAP3K7, TRIM37, HCFC2, MGA, SKIC3, ZBTB1, CLDN12, TRIM44, SMCR8, ZDBF2, TMTC3, BARD1, ZC3H12C, KIF3A, TCERG1,
SELENOI, SPAG9, SEC24A, DZIP3, KIAA0586, MFAP3, LMBRD2, PPIP5K2, BLTP3B, RNF111, PRRC1, TOPORS, TADA1, BRWD3, BTBD7, UHRF2, WRN, SGTB, TTC21B, MTBP, CCDC186, ZNF12, TGS1, TRPM7, VPS50,
TMED8, SLC39A10, ZC3HAV1L, ARFGEF2, MASTL, ENTPD4, EFR3A, PTBP3, PPP2R3A, ATF2, DHX35, CAPRIN1, FBXO28, TSR1, PPAT, TRAPPC11, TNKS, PUS7L, SATB2, TCP11L1, SBNO1, DHX15, PIKFYVE, CDK14, IPO7,
CLOCK, WDR12, CDK19, SEMA3A, SSR1, TTC39B, TBC1D23, TMEM181, OTUD6B, CKAP5, EPG5, TRIM23, RP2, POLK, ZDHHC21, ZNF644, POLD3, SPICE1, EXOG, USO1, RALGAPB, SMC5, SP3, MTDH, SENP6
